# AT5G58900 binding targets (part 2 of 2)

Organism: Arabidopsis thaliana
Source: Plant Cistrome DAP-seq (O'Malley et al. 2016)
Assay: DAP-seq on PCR-amplified, unmethylated leaf genomic DNA
Peaks: 18957
Target rule: peak summit from 1,000 bp upstream to 200 bp downstream of the gene start

Genes with a peak near their start, continued:
AT4G15970, AT4G16024, AT4G16045, AT4G16070, AT4G16146, AT4G16330, AT4G16355, AT4G16410, AT4G16430, AT4G16444, AT4G16563, AT4G16580, AT4G16670, AT4G16680, AT4G16770, AT4G16790, AT4G16840, AT4G16970, AT4G16980, AT4G17180, AT4G17240, AT4G17245, AT4G17250, AT4G17350, AT4G17390,
AT4G17453, AT4G17486, AT4G17520, AT4G17616, AT4G17720, AT4G17740, AT4G17760, AT4G17810, AT4G17830, AT4G17840, AT4G17850, AT4G17860, AT4G17940, AT4G18080, AT4G18260, AT4G18282, AT4G18300, AT4G18425, AT4G18440, AT4G18490, AT4G18500, AT4G18580, AT4G18590, AT4G18850, AT4G18920,
AT4G18940, AT4G18950, AT4G18970, AT4G18975, AT4G19050, AT4G19150, AT4G19180, AT4G19190, AT4G19200, AT4G19500, AT4G19580, AT4G19750, AT4G19760, AT4G19800, AT4G19830, AT4G19940, AT4G20115, AT4G20210, AT4G20220, AT4G20230, AT4G20300, AT4G20362, AT4G20390, AT4G20450, AT4G20480,
AT4G21110, AT4G21215, AT4G21366, AT4G21445, AT4G21620, AT4G21630, AT4G21650, AT4G21770, AT4G21780, AT4G21865, AT4G21902, AT4G21910, AT4G21920, AT4G22214, AT4G22280, AT4G22380, AT4G22520, AT4G22580, AT4G22660, AT4G22666, AT4G22750, AT4G22820, AT4G22900, AT4G22990, AT4G23460,
AT4G23470, AT4G23500, AT4G23590, AT4G23610, AT4G23680, AT4G23860, AT4G23960, AT4G24130, AT4G24170, AT4G24380, AT4G24420, AT4G24430, AT4G24480, AT4G24550, AT4G24600, AT4G24700, AT4G24710, AT4G24830, AT4G24973, AT4G24974, AT4G25180, AT4G25210, AT4G25585, AT4G25690, AT4G25692,
AT4G25770, AT4G25780, AT4G25835, AT4G25940, AT4G26020, AT4G26030, AT4G26240, AT4G26288, AT4G26365, AT4G26410, AT4G26540, AT4G26660, AT4G26820, AT4G26870, AT4G26920, AT4G26965, AT4G27050, AT4G27120, AT4G27220, AT4G27415, AT4G27450, AT4G27654, AT4G27657, AT4G27680, AT4G27700,
AT4G27720, AT4G27745, AT4G27810, AT4G27885, AT4G27890, AT4G27930, AT4G28030, AT4G28080, AT4G28230, AT4G28240, AT4G28290, AT4G28397, AT4G28430, AT4G28450, AT4G28652, AT4G28670, AT4G28690, AT4G28703, AT4G28770, AT4G28775, AT4G28780, AT4G28800, AT4G28915, AT4G28990, AT4G29103,
AT4G29200, AT4G29260, AT4G29390, AT4G29420, AT4G29520, AT4G29548, AT4G29654, AT4G29710, AT4G29770, AT4G29890, AT4G29960, AT4G29990, AT4G30000, AT4G30030, AT4G30040, AT4G30050, AT4G30150, AT4G30170, AT4G30370, AT4G30380, AT4G30400, AT4G30470, AT4G30490, AT4G30540, AT4G30640,
AT4G30660, AT4G30680, AT4G30690, AT4G30750, AT4G30760, AT4G30825, AT4G30830, AT4G30910, AT4G30940, AT4G30993, AT4G31040, AT4G31050, AT4G31060, AT4G31110, AT4G31136, AT4G31170, AT4G31180, AT4G31330, AT4G31355, AT4G31420, AT4G31430, AT4G31450, AT4G31510, AT4G31620, AT4G31860,
AT4G32030, AT4G32060, AT4G32080, AT4G32120, AT4G32190, AT4G32265, AT4G32340, AT4G32342, AT4G32350, AT4G32370, AT4G32375, AT4G32460, AT4G32480, AT4G32560, AT4G32765, AT4G32920, AT4G32950, AT4G32970, AT4G33110, AT4G33120, AT4G33280, AT4G33380, AT4G33480, AT4G33490, AT4G33540,
AT4G33890, AT4G33910, AT4G33920, AT4G33945, AT4G34140, AT4G34330, AT4G34780, AT4G34790, AT4G34800, AT4G34810, AT4G35110, AT4G35130, AT4G35200, AT4G35410, AT4G35530, AT4G35670, AT4G35725, AT4G35730, AT4G35750, AT4G35980, AT4G36000, AT4G36245, AT4G36268, AT4G36270, AT4G36390,
AT4G36510, AT4G36515, AT4G36530, AT4G36770, AT4G36790, AT4G36820, AT4G36860, AT4G36960, AT4G36980, AT4G37180, AT4G37220, AT4G37250, AT4G37432, AT4G37440, AT4G37710, AT4G38050, AT4G38052, AT4G38060, AT4G38310, AT4G38370, AT4G38380, AT4G38490, AT4G38495, AT4G38545, AT4G38670,
AT4G38690, AT4G38730, AT4G38810, AT4G38820, AT4G38870, AT4G38932, AT4G38940, AT4G38980, AT4G39160, AT4G39530, AT4G39675, AT4G39720, AT4G39753, AT4G39840, AT4G39986, AT4G40011, AT5G01140, AT5G01250, AT5G01260, AT5G01420, AT5G01750, AT5G01980, AT5G02000, AT5G02021, AT5G02025,
AT5G02090, AT5G02160, AT5G02240, AT5G02280, AT5G02330, AT5G02460, AT5G02505, AT5G02510, AT5G02530, AT5G02650, AT5G02860, AT5G02940, AT5G03050, AT5G03060, AT5G03100, AT5G03180, AT5G03250, AT5G03310, AT5G03435, AT5G03440, AT5G03550, AT5G03560, AT5G03580, AT5G03590, AT5G03668,
AT5G03810, AT5G03820, AT5G04000, AT5G04010, AT5G04045, AT5G04070, AT5G04160, AT5G04170, AT5G04250, AT5G04386, AT5G04390, AT5G04480, AT5G04760, AT5G04860, AT5G04920, AT5G05040, AT5G05100, AT5G05113, AT5G05130, AT5G05140, AT5G05200, AT5G05420, AT5G05435, AT5G05450, AT5G05480,
AT5G05510, AT5G05520, AT5G05657, AT5G05965, AT5G06020, AT5G06050, AT5G06165, AT5G06330, AT5G06360, AT5G06370, AT5G06380, AT5G06440, AT5G06490, AT5G06520, AT5G06560, AT5G06610, AT5G06670, AT5G06700, AT5G06730, AT5G06740, AT5G06770, AT5G06930, AT5G06980, AT5G07040, AT5G07170,
AT5G07580, AT5G07600, AT5G07620, AT5G07670, AT5G07842, AT5G07850, AT5G07860, AT5G07870, AT5G08050, AT5G08075, AT5G08240, AT5G08305, AT5G08350, AT5G08360, AT5G08390, AT5G08400, AT5G08520, AT5G08540, AT5G08580, AT5G09345, AT5G09430, AT5G09445, AT5G09480, AT5G09490, AT5G09655,
AT5G09876, AT5G10020, AT5G10060, AT5G10110, AT5G10120, AT5G10150, AT5G10350, AT5G10455, AT5G10460, AT5G10530, AT5G10540, AT5G10570, AT5G10625, AT5G10650, AT5G10695, AT5G10950, AT5G11020, AT5G11225, AT5G11280, AT5G11470, AT5G11480, AT5G11560, AT5G11610, AT5G11700, AT5G11710,
AT5G11720, AT5G11760, AT5G11840, AT5G11880, AT5G12060, AT5G12110, AT5G12190, AT5G12300, AT5G12420, AT5G12880, AT5G12900, AT5G12960, AT5G13140, AT5G13200, AT5G13210, AT5G13825, AT5G13917, AT5G14080, AT5G14105, AT5G14110, AT5G14370, AT5G14480, AT5G14495, AT5G14510, AT5G14540,
AT5G14980, AT5G15010, AT5G15030, AT5G15140, AT5G15175, AT5G15220, AT5G15280, AT5G15500, AT5G15510, AT5G15520, AT5G15620, AT5G15780, AT5G15853, AT5G16070, AT5G16110, AT5G16235, AT5G16240, AT5G16330, AT5G16375, AT5G16410, AT5G16420, AT5G16430, AT5G16453, AT5G16550, AT5G16660,
AT5G16680, AT5G16860, AT5G16890, AT5G16900, AT5G16920, AT5G16960, AT5G16990, AT5G17250, AT5G17350, AT5G17380, AT5G17390, AT5G17500, AT5G17540, AT5G17570, AT5G17580, AT5G17610, AT5G17730, AT5G17740, AT5G17840, AT5G17850, AT5G17960, AT5G18160, AT5G18180, AT5G18360, AT5G18600,
AT5G18650, AT5G18760, AT5G18770, AT5G18900, AT5G18940, AT5G19090, AT5G19150, AT5G19151, AT5G19190, AT5G19210, AT5G19270, AT5G19315, AT5G19700, AT5G19890, AT5G19950, AT5G20030, AT5G20165, AT5G20180, AT5G20225, AT5G20580, AT5G20810, AT5G20820, AT5G20860, AT5G20950, AT5G21030,
AT5G21070, AT5G21080, AT5G21090, AT5G21940, AT5G21960, AT5G22020, AT5G22040, AT5G22080, AT5G22140, AT5G22150, AT5G22280, AT5G22400, AT5G22440, AT5G22520, AT5G22660, AT5G22700, AT5G22760, AT5G22791, AT5G22920, AT5G22990, AT5G23100, AT5G23110, AT5G23160, AT5G23170, AT5G23200,
AT5G23340, AT5G23360, AT5G23405, AT5G23480, AT5G23510, AT5G23590, AT5G23600, AT5G23700, AT5G23920, AT5G23950, AT5G23989, AT5G24070, AT5G24210, AT5G24260, AT5G24313, AT5G24340, AT5G24370, AT5G24430, AT5G24460, AT5G24480, AT5G24490, AT5G24570, AT5G24580, AT5G24610, AT5G24650,
AT5G24710, AT5G24735, AT5G24890, AT5G24940, AT5G25070, AT5G25290, AT5G25400, AT5G25585, AT5G25625, AT5G25754, AT5G25840, AT5G25850, AT5G25860, AT5G26130, AT5G26146, AT5G26180, AT5G26220, AT5G26270, AT5G26300, AT5G26320, AT5G26360, AT5G26620, AT5G26622, AT5G26630, AT5G26670,
AT5G26673, AT5G26740, AT5G26800, AT5G26970, AT5G27440, AT5G27710, AT5G27770, AT5G27790, AT5G27800, AT5G27830, AT5G27850, AT5G27870, AT5G27967, AT5G28050, AT5G28150, AT5G28465, AT5G28500, AT5G28615, AT5G28740, AT5G28820, AT5G29560, AT5G30495, AT5G30520, AT5G34780, AT5G34871,
AT5G35100, AT5G35200, AT5G35300, AT5G35430, AT5G35475, AT5G35480, AT5G35540, AT5G35688, AT5G35690, AT5G35695, AT5G35698, AT5G35732, AT5G35740, AT5G35810, AT5G35890, AT5G35910, AT5G35930, AT5G36130, AT5G36190, AT5G36240, AT5G36930, AT5G36980, AT5G37050, AT5G37130, AT5G37230,
AT5G37290, AT5G37380, AT5G37570, AT5G37610, AT5G38080, AT5G38130, AT5G38195, AT5G38212, AT5G38290, AT5G38380, AT5G38396, AT5G38440, AT5G38510, AT5G38520, AT5G38570, AT5G38710, AT5G38760, AT5G38790, AT5G38850, AT5G39024, AT5G39030, AT5G39080, AT5G39090, AT5G39110, AT5G39410,
AT5G39520, AT5G39535, AT5G39645, AT5G39800, AT5G39980, AT5G40060, AT5G40150, AT5G40155, AT5G40300, AT5G40460, AT5G40490, AT5G40570, AT5G40630, AT5G40645, AT5G40720, AT5G40900, AT5G40945, AT5G41100, AT5G41109, AT5G41320, AT5G41330, AT5G41430, AT5G41470, AT5G41490, AT5G41550,
AT5G41650, AT5G41690, AT5G41920, AT5G41992, AT5G42090, AT5G42200, AT5G42203, AT5G42223, AT5G42325, AT5G42330, AT5G42410, AT5G42430, AT5G42440, AT5G42460, AT5G42470, AT5G42490, AT5G42530, AT5G42620, AT5G42680, AT5G42770, AT5G42860, AT5G42955, AT5G43066, AT5G43180, AT5G43401,
AT5G43403, AT5G43410, AT5G43490, AT5G43520, AT5G43550, AT5G43790, AT5G43830, AT5G44065, AT5G44080, AT5G44260, AT5G44283, AT5G44286, AT5G44306, AT5G44375, AT5G44380, AT5G44410, AT5G44565, AT5G44575, AT5G44585, AT5G44600, AT5G44660, AT5G44680, AT5G44770, AT5G44830, AT5G44840,
AT5G44860, AT5G44960, AT5G44973, AT5G45170, AT5G45220, AT5G45428, AT5G45430, AT5G45520, AT5G45640, AT5G45660, AT5G45910, AT5G45920, AT5G45973, AT5G45990, AT5G46000, AT5G46010, AT5G46040, AT5G46150, AT5G46170, AT5G46417, AT5G46430, AT5G46440, AT5G46460, AT5G46550, AT5G46560,
AT5G46600, AT5G46770, AT5G46780, AT5G46810, AT5G46871, AT5G46877, AT5G46930, AT5G47170, AT5G47180, AT5G47390, AT5G47480, AT5G47690, AT5G47900, AT5G48140, AT5G48270, AT5G48340, AT5G48385, AT5G48480, AT5G48550, AT5G48590, AT5G48710, AT5G48730, AT5G48990, AT5G49120, AT5G49152,
AT5G49320, AT5G49440, AT5G49448, AT5G49525, AT5G49600, AT5G49640, AT5G49710, AT5G49780, AT5G49840, AT5G49870, AT5G49920, AT5G49950, AT5G49960, AT5G50000, AT5G50110, AT5G50180, AT5G50290, AT5G50310, AT5G50330, AT5G50340, AT5G50345, AT5G50360, AT5G50361, AT5G50500, AT5G50801,
AT5G50860, AT5G50940, AT5G51000, AT5G51030, AT5G51105, AT5G51170, AT5G51180, AT5G51220, AT5G51270, AT5G51390, AT5G51590, AT5G51680, AT5G51780, AT5G51790, AT5G51910, AT5G51970, AT5G52010, AT5G52020, AT5G52130, AT5G52150, AT5G52160, AT5G52330, AT5G52605, AT5G52610, AT5G52670,
AT5G52700, AT5G52710, AT5G52780, AT5G52815, AT5G52820, AT5G52880, AT5G52901, AT5G53150, AT5G53230, AT5G53320, AT5G53330, AT5G53340, AT5G53380, AT5G53490, AT5G53540, AT5G53570, AT5G53592, AT5G53610, AT5G53635, AT5G53710, AT5G53720, AT5G53750, AT5G53830, AT5G53840, AT5G53900,
AT5G53940, AT5G53960, AT5G54095, AT5G54200, AT5G54215, AT5G54320, AT5G54480, AT5G54520, AT5G54540, AT5G54569, AT5G54585, AT5G54860, AT5G54880, AT5G54890, AT5G54920, AT5G55132, AT5G55135, AT5G55350, AT5G55505, AT5G55507, AT5G55508, AT5G55520, AT5G55565, AT5G55570, AT5G55580,
AT5G55600, AT5G55640, AT5G55650, AT5G55660, AT5G55690, AT5G55720, AT5G55750, AT5G55830, AT5G55855, AT5G55856, AT5G55860, AT5G55893, AT5G55970, AT5G56040, AT5G56100, AT5G56120, AT5G56200, AT5G56325, AT5G56369, AT5G56390, AT5G56400, AT5G56430, AT5G56440, AT5G56690, AT5G56700,
AT5G56820, AT5G56850, AT5G56865, AT5G56890, AT5G56910, AT5G57035, AT5G57170, AT5G57181, AT5G57200, AT5G57210, AT5G57250, AT5G57330, AT5G57340, AT5G57400, AT5G57565, AT5G57625, AT5G57640, AT5G57650, AT5G57655, AT5G57670, AT5G57730, AT5G57815, AT5G57887, AT5G57890, AT5G57970,
AT5G58030, AT5G58090, AT5G58100, AT5G58340, AT5G58375, AT5G58390, AT5G58450, AT5G58510, AT5G58520, AT5G58595, AT5G58680, AT5G58720, AT5G58784, AT5G58787, AT5G58800, AT5G58820, AT5G58830, AT5G58950, AT5G59055, AT5G59080, AT5G59100, AT5G59130, AT5G59230, AT5G59330, AT5G59385,
AT5G59410, AT5G59650, AT5G59680, AT5G59700, AT5G59830, AT5G60142, AT5G60160, AT5G60170, AT5G60335, AT5G60400, AT5G60460, AT5G60580, AT5G60680, AT5G60760, AT5G61220, AT5G61228, AT5G61280, AT5G61290, AT5G61300, AT5G61445, AT5G61450, AT5G61490, AT5G61540, AT5G61550, AT5G61590,
AT5G61620, AT5G61660, AT5G61830, AT5G61910, AT5G61920, AT5G61970, AT5G61990, AT5G62060, AT5G62240, AT5G62340, AT5G62570, AT5G62576, AT5G62627, AT5G62650, AT5G62660, AT5G62750, AT5G62800, AT5G62830, AT5G62840, AT5G62960, AT5G63000, AT5G63020, AT5G63070, AT5G63170, AT5G63195,
AT5G63200, AT5G63250, AT5G63260, AT5G63480, AT5G63520, AT5G63740, AT5G63820, AT5G63940, AT5G64250, AT5G64270, AT5G64320, AT5G64395, AT5G64400, AT5G64450, AT5G64460, AT5G64710, AT5G64780, AT5G64820, AT5G64870, AT5G64880, AT5G65040, AT5G65100, AT5G65120, AT5G65205, AT5G65207,
AT5G65274, AT5G65305, AT5G65360, AT5G65370, AT5G65480, AT5G65533, AT5G65535, AT5G65540, AT5G65570, AT5G65660, AT5G65880, AT5G65900, AT5G65910, AT5G66053, AT5G66080, AT5G66290, AT5G66370, AT5G66430, AT5G66520, AT5G66590, AT5G66607, AT5G66650, AT5G66710, AT5G66720, AT5G66940,
AT5G67390, AT5G67430, AT5G67460, AT5G67488, AT5G67510, AT5G67620, AT5MAT, ATA20, ATB BETA, ATB' ALPHA, ATBCAT-5, ATCAD4, ATCSLA09, ATECP31, ATERDJ2A, ATG18B, ATG18D, ATG2, ATG8E, ATG8F, ATGA2OX1, ATGP4, ATHB-15, AtIPCS1, AtkdsA1,
ATL15, ATL2, ATL4H, ATL5, ATL9, ATM2, ATMAK3, ATMDAR2, ATMPK13, ATO, ATPC1, ATPD, ATPMEPCRB, ATPMEPCRC, ATPMEPCRD, AtPOT1a, ATRER1C1, ATS2, ATSAC1, ATSBT5.2, ATSIK, ATSK12, ATSPO11-1, ATTPS6, ATU2AF65A,
ATX1, ATXRCC1, AUX1, AVP1, AXR4, AZG1, B ALPHA, B73, BAM1, BAS, BASS2, BBC1, BBD1, BBX12, BBX14, BBX17, BBX21, BBX26, BBX27, BBX28, BCA3, BCA5, BCB, BCCP2, BCE2,
BEE2, BEH1, BETA-TIP, BETA-UP, BETAG4, BGAL10, BGAL4, BGAL7, BGAL8, BGAL9, BGLU1, BGLU16, BGLU19, BGLU2, BGLU21, BGLU22, BGLU25, BGLU27, BGLU36, BGLU45, BGLU8, bHLH071, bHLH104, bHLH34, bHLH38,
BIGYIN, BIN4, BIOF, BIP1, BIR1, BKI1, BLH11, BLH6, BMY3, BNQ3, BON1, BOU, BPC1, BPM4, BPM6, BRC1, BRCC36A, BRL1, BRS1, BRX-LIKE3, BSM, BSU1, BT2, BT4, BT5,
BTS, BUB3.1, BUB3.2, BXL1, bZIP, bZIP1, bZIP19, bZIP3, bZIP4, bZIP48, BZIP49, BZIP53, bZIP7, bZIP70, c-NAD-MDH1, C/VIF1, C4H, CA1, CAB1, CAB2, CAD3, CAMS1, Cand2, Cand6, CAO,
CASP5, CAT1, CAT3, CAT5, CB5-E, CBF1, CBF2, CBL10, CBL9, CBP20, CBSX3, CCB3, CCC1, CCD7, CCL, CCR1, CCR4, CCS, CCX4, CDA1, CDC20.2, CDC27a, CDC6, CDG1, CDKC2,
CDKD1;1, CDKE;1, CDPK19, CDPMEK, CDS5, CDT1A, CEF, CEG, CEL5, CEN2, CEP1, CEP2, CEP3, CESA2, CFIM-25, CGA1, CGL1, CH1, CHL, CHLM, CHR11, CHR5, CHUP1, CHX15, CHX16,
CHX17, CHX20, CHX21, CHX9, CIA2, CID10, CID3, CID6, CID9, CIP8, CIPK1, CIPK13, CIPK17, CIPK21, CIPK3, CIPK8, CIPK9, CJD1, CK1, CKB2, CKI1, CKL13, CKX6, CKX7, CLASP,
CLC-D, CLC-E, CLE10, CLE11, CLE16, CLE2, CLE26, CLE3, CLE40, CLE42, CLO4, CLPB2, CLPP3, CLPR1, CLPX, CLS, CLUB, CLV3, CM3, CML30, CML42, CMT3, CNGC9, CNX2, COG0212,
COL1, COPT5, COPT6, COR27, COR413-PM1, COR47, COX6B, CP12-1, CP12-2, CPA, CPFTSY, CPK14, CPK17, CPK2, CPK23, CPK29, CPK4, CPK6, CPN60A, CPR5, CPSF100, CPSUFE, CPUORF47, CRF10, CRF11,
CRF12, CRK, CRK11, CRK2, CRK26, CRK34, CRK37, CRK42, CRLK1, CRR28, CRR4, CRT1a, CRY1, CRY2, CSD1, CSI1, CSLA02, CSLA07, CSLB02, CSLB04, CSLC6, CSLE1, CSLG2, CSLG3, CSN6A,
CSP41A, CSR1, CSTF77, CSY1, CSY2, CSY3, CSY5, CUC1, CUL2, CW14, CWINV2, cwINV4, CXE13, CXE20, CXIP2, CYC1BAT, CYCA3;4, CYCB3;1, CYCD3;1, CYCD4;2, CYCP2;1, CYCP4;1, CYCP4;3, CYCT1;2, CYN,
CYP38, CYP702A1, CYP704B1, CYP705A15, CYP705A25, CYP705A32, CYP706A5, CYP706A6, CYP706A7, CYP707A1, CYP707A2, CYP709B3, CYP71, CYP718, CYP71A23, CYP71B11, CYP71B12, CYP71B16, CYP71B2, CYP71B21, CYP71B3, CYP71B36, CYP724A1, CYP72A10, CYP72A8,
CYP76C4, CYP76C6, CYP77A5P, CYP77B1, CYP78A6, CYP79A2, CYP79C1, CYP81D11, CYP86B1, CYP89A3, CYP89A6, CYP93D1, CYP94D2, CYP96A10, CYP96A12, CYP96A13, CYP96A8, CZF1, D2HGDH, D6PK, D6PKL2, DAD2, DAR7, DAU2, DAZ1,
DCF, DCI1, DCL4, DCP5-L, DD18, DDB1A, DEG10, DEG14, DEG2, DEG4, DEK1, DEL1, DEL2, DER2.2, DET1, DET3, DFD, DFL2, DGD1, DGK6, DGK7, DGL, DGR2, DHDPS1, DHNAT1,
DI21, DIN10, DIN11, DIN2, DIN9, DIP2, DIS1, DIS2, DiT2.2, DL1, DL1B, DML2, dNK, DOF2.4, DOF4.3, DOF4.7, DOG1, DOR, DOT3, DREB26, DRH1, DRIP1, DRP3A, DRP4C, DRT102,
DSEL, DSK2, DTX1, DUR, DVL21, DXR, EB1B, ECA3, ECHIA, ECHID, ECI1, ECIP1, ECR1, ECT4, EDA14, EDA24, EDA3, EDA40, EDA41, EDE1, EDM2, EDR1, EDS1, EFE, EFS,
EGL3, EGY1, EGY2, EHD2, EIF2, EIF3A, EIF3B-2, EIF3G2, eIF6B, EIP9, EIR1, ELI3-1, ELO1, ELO3, ELP2, EM1, EMB1025, EMB1030, emb1138, emb1211, EMB1270, EMB1687, emb1688, EMB1865, emb1967,
EMB1968, EMB2024, EMB2219, emb2386, emb2394, EMB2654, emb2742, EMB2743, emb2746, EMB2775, EMB3108, EMB3114, EMB3120, EMB3137, EMF2, EMP1, ENDO5, ENT1, EOL2, EPR1, ERD14, ERD15, ERD2B, ERD6, ERDL6,
ERF1, ERF1-1, ERF15, ERF73, ERL2, ESC, ESE3, ESK1, ESL1, ESP, ETR1, EXL5, EXLA1, EXLB1, EXO70A2, EXO70C2, EXO70D2, EXO70G2, EXO84B, EXPA11, EXPA21, EXPA5, EXPA6, EXPB1, EXPB3,
EYA, F3H, FAB1C, FAB1D, FAD5, FAD8, FAH2, FAR7, FAS2, FaTA, FATB, FBA1, FBA4, FBA5, FBA6, FBA7, FED A, Fes1C, FHL, FIB1, FIB4, FIM5, FKBP13, FKBP15-1, FLA10,
FLA5, FLA6, FLS2, FMO, FNR1, FNR2, FOLB3, FOLK, FPA, FPF1, FRB1, FRO1, FRO6, FRO7, FSD1, FTRA2, FTSH12, FUS3, FUT11, FUT13, FUT2, FUT8, FXG1, FZR3, G1,
G18F, G6PD1, G6PD5, GA20OX4, GA20OX5, GAD5, GalAK, GALK, GAMMA CA3, GAMMA-H2AX, GAPA, GAPA-2, GAPB, GAPCP-2, GASA4, GASA6, GAT1_2.1, GATA13, GATA14, GATA27, GATA3, GATA7, GATB, GATL3, GAUT10,
GAUT6, GAUT9, GBF1, GBF2, GCH, GCP4, GCT, GDH1, GDH3, GDPD3, GDPD6, GDU5, GER3, GEX2, GFAT, GGT4, GH3.17, GH9A4, GH9B12, GH9B13, GH9B16, GH9B5, GILP, GL2, GLB1,
GLIP3, GLIP7, GLL22, GLP5, GLR1.4, GLU1, GLUR2, GLX2-1, GLY2, GLY3, GLYI4, GLYR1, GLYR2, GMI1, GNL1, GolS10, GolS5, GolS6, GORK, GOS11, GOX2, GP ALPHA 1, GPAT1, GPT, GPX1,
GPX7, GRF10, GRF11, GRF12, GRF2, GRF6, GRF7, GRIK1, GRP23, GRXS13, GS1, GSA2, GSL05, GSL1, GSTF3, GSTF5, GSTU1, GSTU16, GSTU4, GSTZ1, GT-1, GT13, GTG1, GulLO3, GulLO6,
GUS1, GUT15, GUT2, GXM3, GXMT1, GYRB2, HA4, HAB1, HAB2, HAI2, HAK5, HAM3, HAT2, HAT22, HB-2, HB-3, HB1, HB18, HB22, HB30, HB31, HB32, HB34, HBT, HCF153,
HCF243, HCS1, HDA2, HDH, HDT4, HEMA3, HEMC, HEMD, HEME1, HEN4, HFR1, HHP2, HHP5, HINT3, HIPL2, HIPP20, HIPP21, HIR1, HIR2, HK2, HMA5, HMG1, HMGB2, HMGB5, HO2,
HOT5, HPR, HR1, HR4, HSBP, HSFA1E, HSFA2, HSFA6A, HSL1, HSP101, HSP21, HSP70, Hsp89.1, HTA13, HTA7, HTR12, HUB2, HVA22C, HVA22E, HVA22G, HVT1, HXK1, HYR1, IAA1, IAA14,
IAA29, IAA5, IAGLU, IAMT1, IAR1, IAR3, IBR3, ICDH, ICL, IDA, IDD2, IDD4, IDH-VI, IDL4, IDL5, IGPD, IKU1, IMK2, IMP4, IMPA-2, IMPA-7, IMPA-8, INDH, INO, INO80,
INT1, INT4, INV-E, IOS1, IPP2, IQD13, IQD19, IQD27, IQD28, IQD7, iqd8, IRE1A, IREG2, IRT2, IRT3, ISA3, IVD, IWS2, J11, J3, J8, JAL34, JAR1, JAZ7, JMJ14,
JMT, KAPP, KAT5, KCO1, KCR2, KCS16, KCS5, KCS8, KELP, KING1, KLCR2, KNAT1, KNATM, KNU, KRP2, KT1, KU70, KUF1, KUP3, La1, LAC3, LAC5, LACS1, LACS2, LACS4,
LAF1, LAP1, LAP5, LARP1a, LARP1c, LARP6a, LARP6c, LAZ5, LBD11, LBD21, LBD27, LBD33, LBD37, LBD41, LBD5, LBD7, LCR15, LCR17, LCR20, LCR21, LCR22, LCR23, LCR24, LCR27, LCR30,
LCR33, LCR37, LCR41, LCR43, LCR44, LCR49, LCR50, LCR56, LCR60, LCR69, LCR73, LCR75, LCR76, LCR8, LCR82, LDL2, LDL3, LEA, LEA7, LecRK-I.9, LECRKA4.2, LEP, LETM1, LGT8, LHB1B2,
LHCA1, LHCA2, LHCA4, LHCB2.1, LHCB2.2, LHCB2.3, LHCB3, LHCB4.1, LHCB4.3, LHCB5, LHT2, LigB, LIN2, LINC2, LINC4, LIP1, LNG2, LOG1, LOG2, LOG6, LOG7, LOH2, LOI1, LOL1, LON1,
LON2, LON3, LOS1, LOS4, LOX4, LP1, LPA66, LPP2, LpxA, LpxB, LQY1, LRB3, LRL2, LRS1, LSD1, LSH4, LSU2, LSU3, LTA2, LTO1, LTP2, LTP6, LUP5, LYK5, M10,
M17, MAC3B, MAF1, MAKR6, maMYB, MAP18, MAP2A, MAP65-1, MAP65-9, MAP70-5, MAPKKK13, MAPKKK15, MAPKKK16, MAPKKK21, MAPKKK6, MAX2, MBD11, MBD12, MBF1A, MBF1C, MC1, MC4, MC7, MCC1, MCM2,
MDA1, MDP40, MEB1, MED10A, MED19A, MED32, MEE13, MEE14, MEE27, MEE34, MEE56, MEE62, MEE69, MEE9, MEF19, MEF21, MEF22, MEF7, MEI1, MEKK3, MEO, MES18, MES8, MES9, Mfl1,
MGL, MGP, MGT5, MGT6, MHX, MIOX2, MIOX4, MIR156a, MIR156c, MIR156f, MIR157a, MIR157b, MIR158b, MIR159b, MIR160a, MIR160b, MIR164c, MIR165b, MIR166f, MIR167a, MIR167d, MIR169d, MIR171c, MIR172c, MIR319b,
MIR391, MIR396b, MIR397a, MIR398b, MIR399f, MIR413, MIR418, MIR426, MIR774a, MIR780, MIR781a, MIR822, MIR826a, MIR832, MIR833a, MIR840, MIR845a, MIR845b, MIR848, MIR852, MIR859, MIR861, MIR865, MIRO3, ML1,
ML4, MLH1, MLO1, MLO14, MLO15, MLP-300B, MLP31, MLP329, MLP43, MMT, MORF3, MOS14, MOS7, MOT1, MPK11, MPK14, MPK16, MPK17, MPK18, MPK19, MPK20, MPK4, MPK7, MPL1, MRD1,
MRH1, MRL7-L, MRU1, MS1, MS2, MSH6, MSH7, MSRA5, MT1A, MT1C, MT3, MTACP-1, MTHFR1, mtHsc70-1, mtLPD1, mtLPD2, MTM1, MUB1, MYB116, MYB16, MYB19, MYB2, MYB21, MYB22, MYB24,
MYB27, MYB30, MYB3R-3, MYB48, MYB53, MYB57, MYB64, MYB78, MYB98, MYBL2, NAC006, NAC007, NAC011, NAC012, NAC023, NAC025, NAC041, NAC044, NAC046, NAC057, NAC063, NAC082, NAC089, NAC099, NAC1,
NAC102, NAC105, NAC3, NAC6, NADK1, NADP-ME1, NAI1, NAM, NAP, NAP12, NAP5, NAP7, NAPRT1, NAS1, NAS3, NATA1, NBP35, NCED2, NCED9, NDF5, NdhL, NDL1, NEK2, NF-YA10, NF-YA8,
NF-YB3, NF-YC1, NF-YC10, NF-YC4, NF-YC5, NF-YC7, NF-YC9, NFD2, NFS1, NFXL2, NGA1, NGA3, NHL3, NHO1, NiaP, NIC1, NIK3, NIMIN1, NINJA, NIP1;2, NIP2, NIP3;1, NIP6;1, NIT4, NKS1,
NOP10, NOV, NPH4, NPR4, NRAMP1, NRP2, NRPB2, NRT1.8, NRT2.6, NSP1, NTL9, NTMC2T6.2, NTRA, NTT, NUA, NUDT11, NUDT12, NUDT17, NUDT18, NUDT20, NUDT21, NUDT22, NUDX27, NUP1, NYC1,
OBE2, OBP4, OCT2, OCT4, OEP16-3, OEP37, OFP18, OLI2, OPT4, OPT9, ORP1A, ORP1B, ORP1C, ORP3C, OSM34, OTP85, OTP87, OVA5, OVA6, OXP1, OXS3, OZF2, P4H5, P5CS1, PAB1,
PAB8, PABN1, PAC1, PAD4, PAE2, PAH2, PAI3, PAL4, PANK2, PAP85, PAPS3, PAR1, PAR2, PAT2, PATL2, PBB1, PBC1, PBC2, PBE1, PBG1, PBP1, pBRP2, PCFS4, PCK2, PCME,
PCR1, PDE334, PDE340, PDF1.3, PDF1.4, PDF1B, PDH-E1 ALPHA, PDIL1-3, PDIL2-3, PDIL5-3, PDK, PDLP3, PEL3, PEPC1, PEPKR2, PER4, PERK10, PERK12, PERK7, PES1, PETC, PETE1, PEX1, PEX11B, PEX11D,
PEX13, PEX5, PEX7, PFA-DSP3, PFK6, PGGT-I, PGI1, PGK1, PGL1, PGLP2, PGM, PGM3, PGR5, PGSIP3, PGSIP4, PGSIP8, PHB3, PHE1, PHF1, PHOS34, PHT1;3, PHT1;9, PHT2;1, PHT3;1, PHT4;5,
PHT4;6, PI, PIA1, PIF3, PIF4, PIFI, PIL5, PIL6, PIN6, PIP1B, PIP2A, PIP2B, PIP5K1, PIP5K9, PIRL3, PIRL4, PIRL5, PIRL6, PIRL7, PIRL9, PKS2, PKS4, PKT3, PLA2-BETA, PLA2-DELTA,
PLC5, PLDALPHA1, PLDDELTA, PLDP1, PLIM2b, PLL5, PLP4, PLP8, PLPB, PLSP1, PMD2, PMEAMT, PMEI1, PMH2, PMP22, PMR6, PMT2, PnsB3, PnsB5, PnsL1, PNT1, POR, PORA, PORB, PP2-A1,
PP2-A11, PP2-A12, PP2-A2, PP2-A6, PP2-B1, PP2-B10, PP2-B15, PP2A-3, PP2C74, PPa4, PPa6, PPC1, PPCK1, PPD6, PPOX, PPR2, PPT2, PR4, PRA1.A3, PRA1.B3, PRA1.B4, PRA1.C, PRA1.E, PRA1.F4, PRA1.H,
PRF4, PrfB3, PRH75, PRIN2, PRK, PRL, PRMT10, PRN, PRORP3, PRP3, PRP39, PRP40A, PRP40B, PRPL35, PRPS20, PRX52, PSAD-1, PSAD-2, PSAE-1, PSAE-2, PSAF, PSAH2, PSAL, PSAN, PSB27,
PSB28, PSBO1, PSBO2, PSBP-2, PSBQ-2, PSBR, PSBX, PSBY, PSD, PSD2, PSF1, PSI-P, PSK3, PSK5, PSRP2, PSRP4, PSRP5, PSY1R, PTAC14, PTAC16, PTAC5, PTAC6, PTAC7, PTB2, PTF1,
PTR1, PTR2, PTR5, PTR6, PUB14, PUB19, PUB39, PUB43, PUB8, PUCHI, PUM12, PUM15, PUM16, PUM22, PUM23, PUM24, PUM5, PUM6, PUP1, PUP18, PUP2, PUP3, PUP6, PUR ALPHA-1, PUT4,
PUX2, PYD4, PYK10, PYL6, PYL7, PYRB, QQS, QRT1, QRT2, QSOX1, QUA3, QUL2, RAB6A, RAB7A, RAB8, RABA4C, RABA6a, RABC2A, RABG3E, RABH1e, RAD23D, RAD5, RALF1, RALFL12, RALFL25,
RALFL29, RALFL30, RALFL4, RALFL9, RAN3, RAP, RAP2.10, RAP2.2, RAV2, RBCS1A, RBCS1B, RBCS2B, RBCS3B, RbcX1, RBK2, RBL1, RBOHD, RBP1, RBP45B, RCA, RCE1, RCI2A, RD19, RD20, RD21A,
RD21B, RD28, RDH2, RDM4, RECA2, REME1, REN1, REV, RFI2, RGE1, RGLG2, RGP1, RHA3B, RHD4, RHON1, RHS17, RHS18, RHS8, RID3, RIE1, RIN3, RING1A, RKD1, RKD2, RKF3,
RL2, RL4, RL5, RL6, RLK902, RLM1, RLP27, RLP29, RLP4, RLP52, RMA1, RMA2, RMA3, RMV1, RNR1, RNS1, ROC1, ROH1, ROP2, ROPGAP3, ROXY1, ROXY2, RP1, RPA2, RPB5D,
RPI2, RPK2, RPL12-B, RPL15, RPL23AA, RPL27, RPL3B, RPL4, RPL9, RPN8A, rps15ae, RPS17, RPS19, RPS5B, RPT1A, RPT2, RR16, RR17, RR19, RR3, RRA2, RS2Z33, RS41, RSH3, RTFL10,
RTFL11, RTFL14, RTFL21, RTFL7, RTNLB3, RTV1, RUG3, RUP1, RWA2, SAB, SAC3A, SAC52, SAC9, SAF1, SAP7, SAPX, SBH1, SBP1, SBT1.3, SBT3.5, SBT5.4, SCL1, SCL21, SCPL11, SCPL13,
scpl17, SCPL27, scpl28, scpl29, scpl30, SCPL34, scpl5, SCPL7, SCRL14, SCRL24, SCRL5, SCRL6, SCRL7, SCRL9, SCRM2, SCY1, SDC, SDE3, SDE5, SDG20, SDG21, SDG4, SDH4, SDHAF2, SDIR1,
SDR2, SDS, SE, SEC15A, SEC1B, SECE1, SEN1, SEOR1, SEP4, SERAT1;1, SERAT2;1, SERK5, SESA5, SFP1, SFR2, SGP2, SGR9, SHA1, SHH2, SHL1, SHY2, SIG4, SIGF, SIP3, SIS,
SK2, SK42, SKdZeta, SKIP1, SKIP2, SKIP6, SKOR, SKS1, sks5, sks8, SKU5, SLK1, SLT1, SmD3, SMG7, SMP1, SMU2, SNAP30, SNAP33, SNC1, SNG1, SNL1, SNL3, SNOR30, SNRK2-8,
SNRK2.1, SNRK2.10, SNRK2.2, SNX1, SOM, SOS4, SOS5, SOUL-1, SP1L3, SPA2, SPC98, SPCH, SPDS3, SPL14, SPL4, SPP1, SPX1, SQE6, SR, SR1, SRC2, SRF5, SRG3, SRO1, SRO2,
SRT1, SSE1, SSR16, STI, STIPL1, STOMAGEN, STOP1, STP14, STP2, STP4, STP6, STR18, STS, STY1, STY17, STY2, STY46, SUC1, SUC2, SUC9, SUE4, SULA, SULTR3;2, SULTR3;5, SULTR4;2,
SUP, SUS1, SUV2, SUVH1, SUVH2, SUVH6, SUVH7, SUVH9, SUVR5, SVL2, SVR7, SWEET1, SWEET17, SWEET8, SWN, SYN1, SYP112, SYP131, SYP23, SYP43, TAF12, TAR1, TAS1B, TASIR-ARF, TBL12,
TBL20, TBL36, TBL5, TBL7, TBP1, TCL2, TCP-1, TDT, TES, TET10, TET15, TET3, TET5, TET8, TFIIB, TFIIS, TFL2, TGA7, TGA9, TGG1, TH8, THFS, THI2.2, THM1, THY-1,
TI1, TI2, Tic20-V, Tic22-IV, TIF3B1, TIL1, TIM9, TIP1;3, TIP2;2, TIP5;1, TLP-3, TLP1, TLP7, TLP9, TO1, TOC1, TOC33, TOM20-3, TOM7-2, TOP1ALPHA, TOPP7, TPK4, TPP, TPP2, TPPH,
TPR9, TPS02, TPS04, TPS10, TPS12, TPS2, TPS4, TPS8, TPS9, TPX1, TPX2, TRANS11, TRB2, TRFL5, TRFL7, TRM20, TRM8, TRM82, TRN2, TRZ4, TSA1, TSC10A, TSD2, TT5, TTG1,
TTL, TTL2, TTL3, TTN9, TTR1, TUA3, TUB8, Tudor1, TY1, TZP, U2.2, U2.3, U2.5, U3D, U6-29, UBC3, UBC34, UBC37, UBC5, UBC6, UBC8, UBP1, UBP1A, UBP1B, UBP22,
UBQ11, UBQ14, UBQ3, UBQ5, UCC1, UCH3, UFD1, UGD1, UGD2, UGE1, UGE2, UGE3, UGT71B6, UGT73B1, UGT73C2, UGT73D1, UGT74D1, UGT76B1, UGT76D1, UGT76E11, UGT76E12, UGT80B1, UGT85A1, UKL3, ULP1A,
UMAMIT10, UMAMIT13, UMAMIT19, UMAMIT33, UMAMIT34, UMAMIT42, UMAMIT46, UMAMIT6, UNE1, UNE18, UPB1, UPF3, UPL2, UPL5, UPS1, UPS2, UREF, URH1, URH2, UTR1, UVR8, VAB3, VAG2, VAMP713, VAMP725,
VAMP727, VATG3, VGT1, VIM1, VIP5, VLN1, VLN2, VMA10, VPS2.2, VPS46.1, VPS9A, VTC2, VTC5, WAK4, WIH1, WIH2, WIN1, WNK7, WNK8, WNK9, WOX11, WOX4, WOX5, WOX7, WPP2,
WRI1, WRKY20, WRKY30, WRKY31, WRKY32, WRKY39, WRKY42, WRKY45, WRKY46, WRKY49, WRKY50, WRKY61, WRKY62, WRKY65, WRKY7, WRKY70, WRKY75, WRKY9, WTF1, XBAT35, XCP2, XEG113, XERO1, XK-2, XRN4,
XSP1, XTH10, XTH11, XTH2, XTH29, XTH3, XTH30, XTH31, XTH4, XTH5, XXT4, Y14, YAB3, YAK1, YLS8, YSL5, YUC10, YUC2, YUC5, YUC9, YY1, ZAT7, ZCF125, ZF2, ZFN1,
ZFN2, ZFP1, ZFP5, ZIF1, ZIGA4, ZIP1, ZIP5, ZIP8, ZW18

Family: MYBrelated
Product: Homeodomain-like transcriptional regulator
GEO sample: GSM1925522
